Organism: Homo sapiens
Source: miEAA, GO Annotations indirect mature

microRNAs (726):
hsa-miR-302e, hsa-miR-548a-3p, hsa-miR-92a-2-5p, hsa-miR-4633-5p, hsa-miR-503-5p, hsa-miR-17-5p, hsa-miR-6884-5p, hsa-miR-302a-3p, hsa-miR-4303, hsa-miR-185-5p, hsa-miR-4268, hsa-miR-4755-5p, hsa-miR-376a-3p, hsa-miR-3935, hsa-miR-199b-3p, hsa-miR-6745, hsa-miR-548p, hsa-miR-3613-3p, hsa-let-7e-5p, hsa-miR-548t-5p, hsa-miR-5196-5p, hsa-miR-6074, hsa-miR-765, hsa-miR-6785-5p, hsa-let-7i-5p,
hsa-miR-6134, hsa-miR-1184, hsa-miR-4531, hsa-miR-24-3p, hsa-miR-96-5p, hsa-miR-545-5p, hsa-miR-5582-5p, hsa-miR-4659b-3p, hsa-miR-3065-5p, hsa-miR-380-5p, hsa-miR-3934-5p, hsa-miR-887-5p, hsa-miR-6895-5p, hsa-miR-6867-5p, hsa-miR-93-5p, hsa-miR-210-5p, hsa-miR-6739-5p, hsa-miR-6859-5p, hsa-miR-4719, hsa-miR-6831-5p, hsa-miR-877-5p, hsa-miR-4776-3p, hsa-miR-655-3p, hsa-miR-140-5p, hsa-miR-7-5p,
hsa-miR-3119, hsa-miR-210-3p, hsa-miR-519c-3p, hsa-miR-548c-3p, hsa-miR-1237-3p, hsa-miR-4533, hsa-miR-146b-3p, hsa-miR-483-5p, hsa-miR-149-3p, hsa-miR-3609, hsa-miR-6788-5p, hsa-miR-19b-2-5p, hsa-miR-1470, hsa-miR-3689d, hsa-miR-4768-3p, hsa-miR-6852-5p, hsa-miR-671-5p, hsa-miR-100-5p, hsa-miR-5590-5p, hsa-let-7f-2-3p, hsa-miR-4328, hsa-miR-4516, hsa-miR-7156-3p, hsa-miR-1252-3p, hsa-miR-769-3p,
hsa-miR-329-3p, hsa-miR-335-5p, hsa-miR-580-3p, hsa-miR-708-3p, hsa-miR-3125, hsa-miR-3178, hsa-miR-454-3p, hsa-miR-5088-3p, hsa-let-7f-5p, hsa-miR-199a-5p, hsa-miR-4713-3p, hsa-miR-548aa, hsa-miR-4783-5p, hsa-miR-3129-5p, hsa-miR-506-5p, hsa-miR-4270, hsa-miR-522-3p, hsa-miR-4284, hsa-miR-759, hsa-miR-7-2-3p, hsa-miR-3120-5p, hsa-miR-616-3p, hsa-miR-3928-3p, hsa-miR-6727-3p, hsa-miR-6887-5p,
hsa-miR-562, hsa-miR-6760-3p, hsa-miR-4762-3p, hsa-miR-10b-5p, hsa-miR-451a, hsa-miR-4670-3p, hsa-miR-1185-2-3p, hsa-miR-2278, hsa-miR-548e-3p, hsa-miR-3124-3p, hsa-miR-524-5p, hsa-miR-877-3p, hsa-miR-4731-5p, hsa-miR-6728-5p, hsa-miR-1229-3p, hsa-miR-3921, hsa-miR-3689b-3p, hsa-miR-4695-5p, hsa-miR-1255b-5p, hsa-miR-4524a-5p, hsa-miR-6794-5p, hsa-miR-1224-5p, hsa-miR-615-5p, hsa-miR-4797-3p, hsa-miR-6883-5p,
hsa-miR-3928-5p, hsa-miR-16-5p, hsa-miR-4749-3p, hsa-miR-600, hsa-miR-574-5p, hsa-miR-6882-5p, hsa-miR-4708-5p, hsa-miR-194-5p, hsa-miR-214-5p, hsa-miR-6826-3p, hsa-miR-199a-3p, hsa-miR-6750-5p, hsa-miR-3920, hsa-miR-204-5p, hsa-miR-5589-3p, hsa-miR-6771-3p, hsa-miR-4259, hsa-miR-450b-3p, hsa-miR-6083, hsa-miR-3915, hsa-miR-1236-3p, hsa-miR-15a-5p, hsa-miR-548q, hsa-miR-575, hsa-miR-5579-5p,
hsa-miR-942-3p, hsa-miR-1-3p, hsa-miR-6730-5p, hsa-miR-6780b-5p, hsa-miR-6802-3p, hsa-miR-101-3p, hsa-miR-6085, hsa-miR-4711-3p, hsa-miR-761, hsa-miR-3179, hsa-miR-4441, hsa-miR-4451, hsa-miR-1255a, hsa-miR-8084, hsa-miR-429, hsa-miR-567, hsa-miR-450a-1-3p, hsa-miR-302c-3p, hsa-miR-6787-3p, hsa-miR-7977, hsa-miR-224-3p, hsa-miR-636, hsa-miR-599, hsa-miR-4472, hsa-miR-424-5p,
hsa-miR-6893-5p, hsa-miR-6513-3p, hsa-miR-3646, hsa-miR-615-3p, hsa-miR-548az-5p, hsa-miR-7155-5p, hsa-miR-6736-3p, hsa-miR-455-3p, hsa-miR-6828-5p, hsa-miR-195-5p, hsa-miR-10a-3p, hsa-miR-5582-3p, hsa-miR-152-3p, hsa-miR-5787, hsa-miR-6817-3p, hsa-miR-4458, hsa-miR-126-3p, hsa-miR-6737-5p, hsa-miR-544a, hsa-miR-6780a-3p, hsa-miR-1197, hsa-miR-3689a-3p, hsa-miR-6758-5p, hsa-miR-6749-3p, hsa-miR-619-5p,
hsa-miR-215-5p, hsa-miR-4748, hsa-miR-5703, hsa-miR-595, hsa-miR-6746-5p, hsa-miR-4733-3p, hsa-miR-152-5p, hsa-miR-5691, hsa-miR-1264, hsa-miR-6838-5p, hsa-miR-764, hsa-miR-139-3p, hsa-miR-4659a-5p, hsa-miR-654-5p, hsa-miR-4720-3p, hsa-miR-587, hsa-miR-197-3p, hsa-miR-6835-5p, hsa-miR-6851-5p, hsa-miR-3529-3p, hsa-miR-520a-3p, hsa-miR-4793-5p, hsa-miR-4649-3p, hsa-miR-5196-3p, hsa-miR-1206,
hsa-miR-6885-5p, hsa-miR-6819-3p, hsa-miR-7109-3p, hsa-miR-200c-3p, hsa-miR-1281, hsa-miR-520d-5p, hsa-miR-603, hsa-miR-302b-3p, hsa-miR-34a-3p, hsa-miR-200b-3p, hsa-miR-4436a, hsa-miR-369-5p, hsa-miR-6499-3p, hsa-miR-1226-3p, hsa-miR-892c-5p, hsa-miR-26b-5p, hsa-miR-1207-5p, hsa-miR-511-3p, hsa-miR-627-3p, hsa-miR-656-3p, hsa-miR-5089-5p, hsa-miR-583, hsa-miR-6722-3p, hsa-miR-6507-5p, hsa-miR-297,
hsa-miR-211-3p, hsa-miR-1247-3p, hsa-miR-650, hsa-miR-519a-3p, hsa-miR-7159-5p, hsa-miR-5193, hsa-miR-190a-5p, hsa-miR-7158-3p, hsa-miR-648, hsa-miR-203a-5p, hsa-miR-3913-5p, hsa-miR-1827, hsa-miR-4688, hsa-miR-4298, hsa-miR-1224-3p, hsa-miR-5011-5p, hsa-miR-4485-5p, hsa-miR-4722-3p, hsa-miR-6833-3p, hsa-miR-421, hsa-miR-144-3p, hsa-miR-2052, hsa-miR-5571-5p, hsa-miR-377-5p, hsa-miR-7157-5p,
hsa-miR-5692a, hsa-miR-4722-5p, hsa-miR-3612, hsa-miR-128-3p, hsa-miR-6742-3p, hsa-miR-5572, hsa-miR-571, hsa-miR-5007-3p, hsa-miR-5688, hsa-miR-328-5p, hsa-miR-190a-3p, hsa-miR-485-5p, hsa-miR-4287, hsa-miR-1343-3p, hsa-miR-218-5p, hsa-miR-4758-5p, hsa-miR-1324, hsa-miR-6856-5p, hsa-miR-4279, hsa-miR-145-5p, hsa-miR-936, hsa-miR-30b-5p, hsa-miR-4796-3p, hsa-miR-708-5p, hsa-miR-2276-5p,
hsa-miR-20a-3p, hsa-miR-1279, hsa-miR-4475, hsa-miR-26a-5p, hsa-miR-34a-5p, hsa-miR-4777-3p, hsa-miR-6881-3p, hsa-miR-98-5p, hsa-miR-8080, hsa-miR-16-2-3p, hsa-miR-633, hsa-miR-510-3p, hsa-miR-4700-3p, hsa-miR-8485, hsa-miR-623, hsa-miR-6086, hsa-miR-1321, hsa-miR-6880-5p, hsa-miR-133a-3p, hsa-miR-646, hsa-miR-1277-5p, hsa-miR-6891-5p, hsa-miR-30b-3p, hsa-miR-132-3p, hsa-miR-222-5p,
hsa-miR-4691-5p, hsa-miR-4753-3p, hsa-miR-548ah-5p, hsa-miR-4495, hsa-miR-433-3p, hsa-miR-6764-5p, hsa-miR-29c-3p, hsa-miR-4301, hsa-miR-5701, hsa-miR-4648, hsa-miR-625-5p, hsa-miR-133a-5p, hsa-miR-106a-5p, hsa-miR-4464, hsa-miR-4726-5p, hsa-miR-374c-5p, hsa-miR-4689, hsa-miR-21-5p, hsa-miR-762, hsa-miR-8055, hsa-miR-3122, hsa-miR-582-5p, hsa-miR-6799-5p, hsa-miR-6806-3p, hsa-miR-372-3p,
hsa-miR-129-5p, hsa-miR-222-3p, hsa-miR-1260b, hsa-miR-124-3p, hsa-miR-6077, hsa-miR-142-3p, hsa-miR-302d-3p, hsa-miR-519b-3p, hsa-miR-505-3p, hsa-miR-18b-5p, hsa-miR-499a-3p, hsa-miR-4662a-3p, hsa-miR-106a-3p, hsa-miR-6780a-5p, hsa-miR-5681a, hsa-miR-6514-3p, hsa-miR-4306, hsa-miR-9500, hsa-miR-942-5p, hsa-miR-499b-3p, hsa-miR-4756-5p, hsa-miR-7106-5p, hsa-miR-940, hsa-miR-4492, hsa-miR-6887-3p,
hsa-let-7d-5p, hsa-miR-380-3p, hsa-miR-4773, hsa-miR-7704, hsa-miR-219b-3p, hsa-miR-4685-3p, hsa-let-7c-5p, hsa-miR-6789-5p, hsa-miR-4662a-5p, hsa-miR-6836-5p, hsa-miR-5000-5p, hsa-miR-573, hsa-miR-607, hsa-miR-3689c, hsa-miR-7515, hsa-miR-195-3p, hsa-miR-1273h-5p, hsa-miR-4797-5p, hsa-miR-28-5p, hsa-miR-520g-3p, hsa-miR-4539, hsa-miR-3116, hsa-miR-6830-3p, hsa-miR-19b-1-5p, hsa-miR-103a-3p,
hsa-miR-6081, hsa-miR-6747-3p, hsa-miR-5590-3p, hsa-miR-548ap-3p, hsa-miR-642a-3p, hsa-miR-1909-3p, hsa-miR-6765-5p, hsa-miR-584-5p, hsa-miR-197-5p, hsa-miR-501-5p, hsa-miR-1284, hsa-miR-18a-3p, hsa-miR-1288-3p, hsa-miR-610, hsa-miR-5190, hsa-miR-491-5p, hsa-miR-503-3p, hsa-miR-6877-3p, hsa-miR-5001-5p, hsa-miR-206, hsa-miR-9-5p, hsa-miR-186-5p, hsa-miR-6739-3p, hsa-miR-6813-5p, hsa-miR-6516-5p,
hsa-miR-6792-3p, hsa-miR-7110-3p, hsa-miR-4499, hsa-miR-1269b, hsa-miR-107, hsa-miR-92b-5p, hsa-miR-3666, hsa-miR-367-3p, hsa-miR-196b-3p, hsa-miR-3197, hsa-miR-5006-3p, hsa-miR-216b-5p, hsa-miR-6822-5p, hsa-miR-6847-3p, hsa-miR-4676-5p, hsa-miR-30c-2-3p, hsa-miR-221-3p, hsa-miR-4680-5p, hsa-miR-6888-5p, hsa-miR-4726-3p, hsa-let-7g-5p, hsa-miR-497-5p, hsa-miR-4728-5p, hsa-miR-99a-5p, hsa-miR-3616-5p,
hsa-miR-125b-5p, hsa-miR-19b-3p, hsa-miR-576-5p, hsa-miR-1238-5p, hsa-miR-1270, hsa-miR-130b-5p, hsa-miR-190b-5p, hsa-miR-519d-3p, hsa-miR-7156-5p, hsa-miR-32-5p, hsa-miR-3929, hsa-miR-23b-5p, hsa-miR-6805-3p, hsa-miR-4747-5p, hsa-miR-483-3p, hsa-miR-4500, hsa-miR-4667-3p, hsa-miR-548t-3p, hsa-miR-139-5p, hsa-miR-642b-3p, hsa-miR-5697, hsa-miR-23a-3p, hsa-miR-4498, hsa-miR-3154, hsa-miR-379-3p,
hsa-miR-4505, hsa-miR-6829-3p, hsa-miR-541-3p, hsa-miR-4653-5p, hsa-miR-563, hsa-miR-211-5p, hsa-miR-155-5p, hsa-miR-7160-5p, hsa-miR-6761-5p, hsa-miR-520e-3p, hsa-miR-3202, hsa-miR-6088, hsa-miR-148b-3p, hsa-miR-4687-3p, hsa-miR-192-5p, hsa-miR-6510-5p, hsa-miR-760, hsa-miR-223-5p, hsa-miR-9-3p, hsa-miR-18a-5p, hsa-miR-203a-3p, hsa-miR-34c-3p, hsa-miR-766-5p, hsa-miR-6808-5p, hsa-miR-767-5p,
hsa-miR-301b-3p, hsa-miR-1238-3p, hsa-miR-488-3p, hsa-miR-6890-3p, hsa-miR-6513-5p, hsa-miR-3619-5p, hsa-miR-3667-3p, hsa-miR-192-3p, hsa-miR-5695, hsa-miR-4740-5p, hsa-miR-122-5p, hsa-miR-548az-3p, hsa-miR-3190-3p, hsa-miR-4644, hsa-miR-3941, hsa-miR-1185-1-3p, hsa-miR-23b-3p, hsa-miR-29a-3p, hsa-miR-495-3p, hsa-miR-125a-3p, hsa-miR-193b-3p, hsa-miR-342-3p, hsa-miR-625-3p, hsa-miR-30c-1-3p, hsa-miR-4716-3p,
hsa-miR-363-5p, hsa-miR-548l, hsa-miR-1199-5p, hsa-miR-205-3p, hsa-miR-1305, hsa-miR-526b-3p, hsa-miR-381-3p, hsa-miR-3173-3p, hsa-miR-3922-3p, hsa-miR-3150b-3p, hsa-miR-490-3p, hsa-miR-6819-5p, hsa-miR-92a-3p, hsa-miR-4465, hsa-let-7a-2-3p, hsa-miR-193a-3p, hsa-miR-376b-3p, hsa-miR-466, hsa-miR-1297, hsa-miR-4271, hsa-miR-6845-3p, hsa-miR-4724-5p, hsa-miR-4295, hsa-miR-665, hsa-miR-4446-5p,
hsa-miR-6811-3p, hsa-miR-5585-3p, hsa-miR-4739, hsa-miR-362-3p, hsa-miR-6816-3p, hsa-miR-4264, hsa-miR-6770-5p, hsa-miR-4524b-3p, hsa-miR-19a-3p, hsa-miR-7111-3p, hsa-miR-1302, hsa-miR-6854-3p, hsa-miR-649, hsa-miR-6840-3p, hsa-let-7g-3p, hsa-miR-4434, hsa-miR-6751-3p, hsa-miR-6733-5p, hsa-miR-1976, hsa-miR-651-5p, hsa-miR-4712-3p, hsa-miR-6769a-5p, hsa-miR-545-3p, hsa-miR-660-3p, hsa-miR-3148,
hsa-miR-1298-5p, hsa-miR-6754-5p, hsa-miR-6832-3p, hsa-miR-4784, hsa-miR-6795-5p, hsa-miR-6779-5p, hsa-miR-3916, hsa-miR-4478, hsa-miR-1180-3p, hsa-miR-1276, hsa-miR-6506-5p, hsa-miR-26b-3p, hsa-miR-1269a, hsa-miR-4725-3p, hsa-miR-3686, hsa-miR-3671, hsa-miR-892b, hsa-miR-3140-3p, hsa-miR-638, hsa-miR-106b-5p, hsa-miR-6728-3p, hsa-miR-532-3p, hsa-miR-6873-3p, hsa-miR-302f, hsa-miR-6771-5p,
hsa-miR-193b-5p, hsa-miR-3170, hsa-miR-452-5p, hsa-miR-133b, hsa-miR-451b, hsa-miR-196a-3p, hsa-miR-5003-3p, hsa-miR-15b-5p, hsa-miR-373-3p, hsa-miR-1253, hsa-miR-6832-5p, hsa-miR-532-5p, hsa-miR-182-5p, hsa-miR-130a-3p, hsa-miR-3927-3p, hsa-miR-7109-5p, hsa-miR-520d-3p, hsa-miR-30a-5p, hsa-miR-4729, hsa-let-7a-5p, hsa-miR-299-3p, hsa-miR-4310, hsa-miR-302a-5p, hsa-miR-4640-5p, hsa-miR-6853-3p,
hsa-miR-4515, hsa-miR-6079, hsa-miR-1915-3p, hsa-miR-7847-3p, hsa-miR-423-3p, hsa-miR-548ar-3p, hsa-miR-377-3p, hsa-miR-622, hsa-miR-4291, hsa-miR-6795-3p, hsa-miR-2681-5p, hsa-miR-4266, hsa-miR-6783-3p, hsa-miR-1304-3p, hsa-miR-4521, hsa-miR-6768-5p, hsa-miR-885-3p, hsa-miR-324-3p, hsa-miR-4768-5p, hsa-miR-23a-5p, hsa-miR-7-1-3p, hsa-miR-6812-5p, hsa-miR-4480, hsa-miR-5584-5p, hsa-miR-4524b-5p,
hsa-miR-484, hsa-miR-653-5p, hsa-miR-654-3p, hsa-miR-3153, hsa-miR-548f-3p, hsa-miR-520b-3p, hsa-miR-29b-2-5p, hsa-miR-4307, hsa-miR-4695-3p, hsa-miR-99b-5p, hsa-miR-331-3p, hsa-miR-3925-5p, hsa-miR-19a-5p, hsa-miR-149-5p, hsa-miR-1468-3p, hsa-miR-5705, hsa-miR-30c-5p, hsa-miR-4804-3p, hsa-miR-27a-3p, hsa-miR-20a-5p, hsa-miR-6855-5p, hsa-miR-6791-3p, hsa-miR-217-5p, hsa-miR-4643, hsa-miR-6826-5p,
hsa-miR-431-5p, hsa-miR-6858-5p, hsa-let-7b-5p, hsa-miR-4789-3p, hsa-miR-411-3p, hsa-miR-8062, hsa-miR-143-3p, hsa-miR-4433a-3p, hsa-miR-520c-3p, hsa-miR-6504-3p, hsa-miR-4668-5p, hsa-miR-130b-3p, hsa-miR-4447, hsa-miR-3192-3p, hsa-miR-670-3p, hsa-miR-4659b-5p, hsa-miR-5000-3p, hsa-miR-6740-5p, hsa-miR-181c-3p, hsa-miR-539-5p, hsa-miR-3176, hsa-miR-338-3p, hsa-miR-548n, hsa-miR-3691-3p, hsa-miR-142-5p,
hsa-miR-29b-3p, hsa-miR-4659a-3p, hsa-miR-184, hsa-miR-29a-5p, hsa-miR-6782-5p, hsa-miR-363-3p, hsa-miR-92b-3p, hsa-miR-3156-3p, hsa-miR-6132, hsa-miR-1291, hsa-miR-320a-3p, hsa-miR-200a-3p, hsa-miR-6769b-5p, hsa-miR-301a-3p, hsa-miR-4770, hsa-miR-4273, hsa-miR-1913, hsa-miR-4772-3p, hsa-miR-581, hsa-miR-323b-3p, hsa-miR-6895-3p, hsa-miR-6743-5p, hsa-miR-25-3p, hsa-miR-577, hsa-miR-148a-3p,
hsa-miR-20b-5p

microRNA set: positive regulation of vascular associated smooth muscle cell proliferation (GO:1904707)
